Melanocortin receptor 1 (MC1R)
Therapeutic Target Database, successful target

Gene: MC1R
Synonyms: Melanotropin receptor; Melanocyte-stimulating hormone receptor; Melanocortin-1 receptor; MSHR; MSH-R; MC1-R
Class: GPCR rhodopsin
Function: The activity of this receptor is mediated by G proteins which activate adenylate cyclase. Receptor for MSH (alpha, beta and gamma) and ACTH.

Drugs by highest clinical status
Approved: Afamelanotide (modulator); Bremelanotide
Phase 3: Dersimelagon
Phase 2: PL8177
Phase 1/2: AP-1030 (modulator)
Investigative: AP-1189 (modulator); Ac-YR[CEHFRWC]-NH2 (inhibitor); C[CO-2,3-pyrazine-CO-D-Phe-Arg-Trp-Lys]-NH2 (inhibitor); D-Phe-Arg-2-Nal-NHCH3 (inhibitor); Ac-His-DPhe-Arg-Trp-NH2 (inhibitor); Ac-Nle-c[Asp-His-DNaI(2')-Pro-Trp-Lys]-NH2 (inhibitor); Ac-YR[CEHdFRWC]-NH2 (inhibitor); Ac-R[CEHdFRWC]-NH2 (inhibitor); Tic-D-Phe-Arg-2-Nal-NHCH3 (inhibitor); Ac-dR[CEHdFRWC]-NH2 (inhibitor); Ac-YK[CEHdFRWC]-NH2 (inhibitor); Ac-[CEHdFRWC]-NH2 (inhibitor); Ac-His-D-Phe-Arg-2-Nal-NHCH3 (inhibitor); Ac-YR[CEHdFRWC]SPPKD-NH2 (inhibitor); Ac-Tyr-D-Phe-Arg-2-Nal-NHCH3 (inhibitor); C[Nle-Gln-D-Phe-Arg-Trp-Glu]-NH2 (inhibitor); C[CO-2,3-pyrazine-CO-D-Nal(2)-Arg-Trp-Lys]-NH2 (inhibitor); Ac-YCit[CEHdFRWC]-NH2 (inhibitor); C[Nle-Arg-D-Nal(2')-Arg-Trp-Glu]-NH2 (inhibitor); Ac-YRMEHdFRWG-NH2 (inhibitor); C[Nle-Gln-D-Nal(2')-Arg-Trp-Glu]-NH2 (inhibitor); C[Nle-Val-D-Nal(2')-Arg-Trp-Glu]-NH2 (inhibitor); C[Nle-Arg-D-Phe-Arg-Trp-Glu]-NH2 (inhibitor); Ac-YR[CEH(d-2alpha-Nal)RWC]-NH2 (inhibitor); C[CO-o-C6H4-CO-Pro-D-Nal(2)-Arg-Trp-Lys]-NH2 (inhibitor); AEKKDEGPYRMEHFRWGSPPKD (inhibitor); Ac-YRMEHdFRWGSPPKD-NH2 (inhibitor); Ac-Nle-c[Asp-His-DNal(2')-Pro-Trp-Lys]-NH2 (inhibitor); NDP-SYSMEHFRWGKPVG (inhibitor); GPYRMEHFRWGSPPKD-NH2 (inhibitor); C[Nle-Nle-D-Nal(2')-Arg-Trp-Glu]-NH2 (inhibitor); Ac-YR[CEH(pCl-dF)RWC]-NH2 (inhibitor); Ac-YR[CEH(pF-dF)RWC]-NH2 (inhibitor); C[CO-(CH2)2-CO-Nle-D-Nal(2)-Arg-Trp-Lys]-NH2 (inhibitor); Ac-YRC(Me)*EHdFRWC(Me)NH2 (inhibitor); MT-II (agonist)
